MP:0003008 enhanced long term potentiation
Mus musculus, Enrichr library MGI Mammalian Phenotype 2017

Set type: genes associated with a phenotype

Genes (51):
Aff2, Akap5, Ap3m2, Arhgef9, Atad1, Baiap2, Btbd9, C3, Cacnb3, Camk2a, Ccr7, Cd247, Chrd, Clstn1, Cnr1, Dgcr8, Dlg4, Fmr1, Gal, Gfap, Grik1, Grin2b, Hdac2, Itpka, Kcnab1,
Kcnip3, Lama2, Man2b1, Mas1, Nbea, Ncf1, Nell2, Arc, Nrg1, Nrgn, Oprl1, Pde4b, Ptn, Ptprd, Ptprz1, Rgs14, Ryr3, Shank2, Slc18a2, Slc6a2, Slc6a3, Slc8a2, Tmod2, Tsc2, Tyrobp,
Wasf1
